WAY-300289
Homo sapiens, Probes & Drugs

Targets (5):
- GAA (alpha glucosidase): biochemical pActivity 4.53
- KDM4E (lysine demethylase 4E): biochemical pActivity 4.4
- LMNA (lamin A/C): biochemical pActivity 4.55
- MAPT (microtubule associated protein tau): biochemical pActivity 4.8
- RORC (RAR related orphan receptor C): biochemical pActivity 5.03
